microRNA set: cellular response to copper ion (GO:0071280)
Species: Homo sapiens
Database: miEAA, GO Annotations indirect mature

microRNAs (144):
hsa-let-7a-2-3p, hsa-let-7c-3p, hsa-let-7c-5p, hsa-let-7g-3p, hsa-miR-103a-3p, hsa-miR-106a-5p, hsa-miR-106b-5p, hsa-miR-107, hsa-miR-122-5p, hsa-miR-1225-3p, hsa-miR-1238-3p, hsa-miR-1249-5p, hsa-miR-125b-1-3p, hsa-miR-1260a, hsa-miR-1260b, hsa-miR-1299, hsa-miR-130a-3p, hsa-miR-130b-3p, hsa-miR-130b-5p, hsa-miR-1343-3p, hsa-miR-138-2-3p, hsa-miR-143-5p, hsa-miR-148a-3p, hsa-miR-148b-3p, hsa-miR-149-3p,
hsa-miR-153-3p, hsa-miR-16-5p, hsa-miR-17-5p, hsa-miR-188-3p, hsa-miR-192-5p, hsa-miR-193b-3p, hsa-miR-203a-3p, hsa-miR-20a-5p, hsa-miR-20b-5p, hsa-miR-21-5p, hsa-miR-2113, hsa-miR-2115-5p, hsa-miR-215-5p, hsa-miR-219a-5p, hsa-miR-221-5p, hsa-miR-222-3p, hsa-miR-222-5p, hsa-miR-23a-3p, hsa-miR-24-3p, hsa-miR-26b-5p, hsa-miR-296-3p, hsa-miR-301a-3p, hsa-miR-301b-3p, hsa-miR-302a-5p, hsa-miR-3126-5p,
hsa-miR-3154, hsa-miR-3156-3p, hsa-miR-320a-3p, hsa-miR-34b-3p, hsa-miR-34c-5p, hsa-miR-3613-5p, hsa-miR-3665, hsa-miR-3666, hsa-miR-3680-5p, hsa-miR-370-5p, hsa-miR-382-5p, hsa-miR-3944-5p, hsa-miR-3977, hsa-miR-409-3p, hsa-miR-4273, hsa-miR-4284, hsa-miR-4295, hsa-miR-4302, hsa-miR-4477a, hsa-miR-4482-3p, hsa-miR-454-3p, hsa-miR-4639-3p, hsa-miR-4668-3p, hsa-miR-4677-5p, hsa-miR-4691-5p,
hsa-miR-4719, hsa-miR-4734, hsa-miR-4779, hsa-miR-4782-5p, hsa-miR-4798-3p, hsa-miR-490-3p, hsa-miR-493-5p, hsa-miR-495-3p, hsa-miR-503-5p, hsa-miR-506-5p, hsa-miR-516a-3p, hsa-miR-516b-3p, hsa-miR-516b-5p, hsa-miR-519a-3p, hsa-miR-519b-3p, hsa-miR-519c-3p, hsa-miR-519d-3p, hsa-miR-520g-3p, hsa-miR-520h, hsa-miR-526b-3p, hsa-miR-542-3p, hsa-miR-545-3p, hsa-miR-548aj-5p, hsa-miR-548c-3p, hsa-miR-548f-5p,
hsa-miR-548g-5p, hsa-miR-548x-5p, hsa-miR-553, hsa-miR-555, hsa-miR-5680, hsa-miR-5688, hsa-miR-5706, hsa-miR-6128, hsa-miR-615-3p, hsa-miR-657, hsa-miR-668-3p, hsa-miR-670-3p, hsa-miR-6731-5p, hsa-miR-6733-3p, hsa-miR-6739-3p, hsa-miR-6742-3p, hsa-miR-6746-5p, hsa-miR-6749-3p, hsa-miR-6755-3p, hsa-miR-6757-5p, hsa-miR-6777-3p, hsa-miR-6783-3p, hsa-miR-6792-3p, hsa-miR-6794-3p, hsa-miR-6797-5p,
hsa-miR-6823-5p, hsa-miR-6852-5p, hsa-miR-6861-5p, hsa-miR-6868-5p, hsa-miR-6875-5p, hsa-miR-7-1-3p, hsa-miR-7-2-3p, hsa-miR-7-5p, hsa-miR-7156-5p, hsa-miR-7159-3p, hsa-miR-7162-5p, hsa-miR-744-3p, hsa-miR-7515, hsa-miR-8073, hsa-miR-8085, hsa-miR-875-3p, hsa-miR-892c-5p, hsa-miR-93-5p, hsa-miR-939-3p
